DORSAL STRIATUM
Homo sapiens, Enrichr library ARCHS4 Tissues

Set type: genes most highly and specifically expressed in a cell line or tissue across uniformly processed public RNA-seq samples
Resource: http://amp.pharm.mssm.edu/archs4

Genes (2313):
ABAT, ABCA10, ABCA2, ABCA3, ABCA8, ABCB1, ABCC8, ABCD2, ABCG2, ABCG4, ABLIM2, ACHE, ACOT6, ACSBG1, ACSL6, ACSS3, ACTG1P18, ACTL6B, ACTN2, ACVR1C, ADAM20, ADAM20P1, ADAM21, ADAM21P1, ADAM22,
ADAM23, ADAM7, ADAMTS18, ADAMTS19, ADAMTS3, ADAMTS8, ADARB2, ADCY1, ADCY2, ADCY5, ADCY8, ADCYAP1R1, ADD2, ADGB, ADGRB1, ADGRB2, ADGRB3, ADGRF5, ADGRL3, ADGRV1, ADH5P3, ADORA1, ADORA2A, ADRA2C, ADRB1,
AGAP1, AGAP2, AGBL1, AGGF1P2, AGGF1P3, AGKP1, AGT, AIF1L, AIFM3, AIMP1P1, AJAP1, AK5, AKAP11, AKAP5, AKAP6, AKR1E2, ALDH7A1P1, ALDOC, ALG1L2, ALK, ALMS1, ALMS1P1, AMBN, AMER2, AMER3,
AMIGO1, AMMECR1LP1, AMOT, AMPH, AMY2A, AMZ1, ANGPTL3, ANK2, ANK3, ANKAR, ANKDD1B, ANKFN1, ANKRD18A, ANKRD18CP, ANKRD18DP, ANKRD20A1, ANKRD20A10P, ANKRD20A11P, ANKRD20A2P, ANKRD20A3P, ANKRD20A4P, ANKRD20A5P, ANKRD20A7P, ANKRD20A8P, ANKRD24,
ANKRD26P3, ANKRD26P4, ANKRD31, ANKRD33B, ANKRD34A, ANKRD34B, ANKRD34C, ANKRD36, ANKRD36BP2, ANKRD63, ANKS1B, ANLN, ANO2, ANO3, ANO4, ANO5, ANOS1, ANP32AP1, ANP32CP, AOX3P, APBA1, APC, APLF, APLN, APLNR,
APLP1, APOBEC4, APOD, APOE, AQP1, AQP4, ARAP2, ARFGEF3, ARHGAP20, ARHGAP32, ARHGAP36, ARHGAP44, ARHGEF33, ARHGEF37, ARHGEF4, ARHGEF9, ARL6, ARMC2, ARMC3, ARMC8P1, ARNT2, ARPP21, ASIC1, ASIC2, ASNSP3,
ASPDH, ASPHD1, ASPHD2, ASPNAT, ASTN1, ASXL3, ATG12P2, ATL1, ATP13A4, ATP13A5, ATP1A2, ATP1A3, ATP1B1P1, ATP1B2, ATP2B1, ATP2B2, ATP2B3, ATP6V0CP1, ATP6V1G2, ATP8A1, ATP8A2, ATP8A2P2, ATP9A, ATRNL1, AZIN2,
B3GALT2, B3GALT5, B3GAT1, B3GAT2, B3GLCT, B4GALNT1, B4GALNT4, BAALC, BBOX1, BCAN, BCAS1, BCL11B, BCO1, BCO2, BEND6, BHLHE41, BIN2P2, BIVM-ERCC5, BLID, BLTP1, BMP2KL, BMPER, BMS1P22, BMS1P7, BNIP3P25,
BPIFB9P, BRD7P4, BRINP1, BRINP2, BRINP3, BRSK1, BRSK2, BSN, BSNDP2, BTBD18, BTBD8, BUD13P1, C1GALT1P1, C1QB, C1QTNF3, C1QTNF4, C4A, CA10, CA11, CA12, CA7, CA8, CAB39L, CABLES1, CABP1,
CACHD1, CACNA1B, CACNA1C, CACNA1E, CACNA1H, CACNA1I, CACNA2D1, CACNA2D2, CACNA2D3, CACNB1, CACNB4, CACNG2, CACNG3, CACNG4, CACNG5, CACNG7, CACYBPP3, CADM2, CADM3, CADM4, CALB1, CALB2, CALN1, CALY, CAMK1G,
CAMK2A, CAMK2B, CAMK4, CAMKK1, CAMKV, CAMSAP2, CAP2, CAPN3, CARM1LP, CARNS1, CASKIN1, CATSPERT, CBARP, CBX1P1, CBX1P2, CC2D2B, CCDC110, CCDC144A, CCDC144CP, CCDC144NL, CCDC148, CCDC150P1, CCDC178, CCDC181, CCDC190,
CCDC3, CCDC39, CCDC7, CCDC85A, CCK, CCNA1, CCNB2P1, CCNL2P1, CCSER1, CCT4P2, CDC42EP3P1, CDCA4P1, CDH10, CDH11, CDH12, CDH18, CDH19, CDH20, CDH22, CDH4, CDH8, CDH9, CDHR1, CDK18, CDK4P1,
CDK5R1, CDK5R2, CDKL2, CDKL4, CDKL5, CDO1, CDR1, CDS1, CDYL2, CEACAMP10, CEACAMP5, CELF3, CELF4, CELF5, CELSR2, CELSR3, CEND1, CENPVL1, CEP126, CERS1, CFAP100, CFAP210, CFAP43, CFAP46, CFAP47,
CFAP53, CFAP61, CFAP91, CGNL1, CGREF1, CHADL, CHAT, CHCHD4P5, CHD5, CHIC1, CHL1, CHN1, CHRDL1, CHRM1, CHRM3, CHRM4, CHRNB2, CHST1, CHST15, CHSY3, CICP3, CIDEA, CIMAP1A, CIMAP2, CIMAP3,
CIT, CKMT1A, CKMT1B, CKMT2, CLCA4, CLCN4, CLEC2L, CLIP3, CLSTN2, CLVS1, CLVS2, CLXN, CMTM4, CMTM5, CMYA5, CNDP1, CNIH2, CNKSR2, CNN2P8, CNNM1, CNR1, CNTFR, CNTN1, CNTN2, CNTN3,
CNTN4, CNTN5, CNTN6, CNTNAP1, CNTNAP2, CNTNAP3, CNTNAP3B, CNTNAP3P1, CNTNAP3P2, CNTNAP3P5, CNTNAP4, CNTNAP5, COBL, COCH, COL10A1, COL11A1, COL16A1, COL21A1, COL24A1, COL25A1, COL4A3, COL4A5, COL6A6, COL9A3, COLGALT2,
CORO2B, CORO6, CORT, COX5BP2, CP, CPB2, CPE, CPEB3, CPLX1, CPLX2, CPNE4, CPNE5, CPNE6, CPO, CPSF1P1, CRACDL, CRB2, CRHR1, CRTAC1, CRYAB, CRYBG3, CRYM, CSMD1, CSMD2, CSMD3,
CSNK1A1P1, CSPG4P11, CSPG5, CSRNP3, CT45A5, CTAGE14P, CTAGE3P, CTNNA2, CTNNA3, CTNND2, CTTNBP2, CTXN1, CTXN2, CTXN3, CTXND1, CUL1P1, CX3CR1, CXXC4, CYP11B1, CYP2A7, CYP2C8, CYP2E1, CYP2G1P, CYP2J2, CYP46A1,
CYP4A22, CYP4F25P, CYP4F29P, CYP4F30P, CYP4F32P, CYP4F35P, CYP4X1, CYP4Z1, CYP51A1P3, CYP7B1, CYRIA, DAAM2, DAB2IP, DACH1, DACH2, DACT2, DBNDD2, DBX2, DCC, DCDC2B, DCHS2, DCLK1, DCLK2, DCLK3, DCT,
DDIT4L, DDN, DDO, DDX18P5, DDX3P1, DDX4, DDX50P2, DDX53, DDX55P1, DEFB108B, DEFB109B, DEFB109D, DGCR5, DGKB, DGKG, DGKH, DGKI, DIO2, DIP2C-AS1, DIPK1C, DIRAS1, DIRAS2, DIRAS3, DIRC3, DISP3,
DKK3, DLEU7, DLG2, DLG4, DLGAP1, DLGAP2, DLGAP3, DLX5, DLX6, DMAC1P1, DMTN, DNAAF11, DNAH10, DNAH10OS, DNAH5, DNAH6, DNAH7, DNAH8, DNAH9, DNAI1, DNAI7, DNAJA1P4, DNAJA1P5, DNAJA4, DNAJC6,
DNER, DNM1, DNM1P31, DNM1P47, DNM1P51, DNM3, DOC2B, DOCK3, DOCK4, DOCK9, DOK6, DPP10, DPP6, DPY19L1P2, DPY19L2P1, DPY19L2P3, DPY19L2P4, DPYSL5, DRC1, DRC11, DRC2, DRD1, DRD2, DRD3, DRD5,
DRP2, DSCAM, DSCAML1, DST, DTHD1, DTNA, DUSP26, DUSP8, DUTP7, DUXAP1, DYNC1I1, DYNC2H1, ECE2, EDIL3, EDNRB, EEF1A2, EEF1DP4, EFEMP1, EFHD1, EFL1P1, EFNB3, EFR3B, EGFEM1P, EGFR, EGR3,
EIF2AP4, EIF4A1P8, EIF4BP2, EIF4HP2, ELAPOR2, ELAVL3, ELFN2, ELMOD1, ELOA2, ELOA3BP, ELOA3DP, ELOA3P, ELOVL2, ELOVL4, EML5, ENDOU, ENHO, ENKUR, ENO4, ENOX1, ENPP5, ENPP6, ENPP7P1, ENPP7P10, ENPP7P12,
ENPP7P4, ENPP7P5, ENPP7P8, ENPP7P9, ENTPD3, ENTREP1, ENTREP2, EPB41L1, EPB41L2, EPB41L4B, EPHA10, EPHA5, EPHA6, EPHA7, EPHB1, EPHB6, EPHX4, EQTN, ERBB4, ERC2, ERCC2, ERICH3, ERMN, ERVFRD-1, ERVV-1,
ESR1, ETNPPL, EXOC6B, EXTL1, EYA1, EYA4, F8, FA2H, FABP6, FABP7P1, FAHD2P1, FAIM2, FAM107A, FAM131B, FAM133A, FAM135B, FAM13C, FAM149A, FAM153A, FAM153B, FAM169A, FAM171A1, FAM171B, FAM181B, FAM182B,
FAM184A, FAM184B, FAM185BP, FAM201B, FAM204BP, FAM218A, FAM220BP, FAM220CP, FAM222A, FAM228A, FAM27E3, FAM43B, FAM78B, FAM81A, FAM86B1, FAM90A1, FAM90A11, FAM90A12, FAM90A20, FAM90A24, FAM90A25P, FAM90A2P, FAT2, FAT3, FAT4,
FAXC, FBXL13, FBXL16, FBXL21P, FBXO2, FBXO41, FCF1P3, FCF1P5, FEZ1, FEZF2, FGF1, FGF13, FGF14, FGF17, FGF2, FGFR2, FGFR3, FHL5, FIBIN, FKBP4P1, FLG, FLRT1, FLRT3, FMN2, FMNL2,
FMO2, FNDC4, FNDC5, FNDC9, FOLH1, FOLH1B, FOXB2, FOXD4L5, FOXG1, FRAS1, FRG1KP, FRG2B, FRMD5, FRMPD2, FRMPD2B, FRMPD4, FRRS1L, FSBP, FSIP1, FSIP2, FSTL4, FSTL5, FTCD, FTCDNL1, FUCA1P1,
FUT9, FXYD1, FYTTD1P1, GABBR1, GABRA1, GABRA2, GABRA4, GABRA5, GABRB1, GABRB2, GABRB3, GABRD, GABRG1, GABRG2, GABRG3, GABRQ, GAD1, GAD2, GAL3ST3, GALNT13, GALNT15, GALNT17, GALNT18, GALNT8, GALNTL6,
GAP43, GAPDHP27, GAPDHP33, GAPDHP42, GAPDHP49, GAPDHP55, GAPDHP66, GARIN6, GARNL3, GAS2, GAS2L2, GAS7, GASK1A, GATM, GCM2, GCNT1P1, GDAP1L1, GDI2P2, GFAP, GFRA1, GGTA2P, GJA1, GJA1P1, GJA6P, GJB1,
GJB6, GLDN, GLRA2, GLRA4, GLRB, GLS2, GLT1D1, GLUD2, GML, GNA14, GNAL, GNAO1, GNG3, GNG7, GNRHR, GOLGA2P8, GOLGA7B, GOLGA8K, GPC5, GPIHBP1, GPM6A, GPM6B, GPR101, GPR12, GPR135,
GPR139, GPR149, GPR158, GPR17, GPR179, GPR19, GPR22, GPR27, GPR37, GPR37L1, GPR45, GPR52, GPR55, GPR6, GPR61, GPR62, GPR63, GPR75, GPR79P, GPR87, GPR88, GPRASP1, GPRASP2, GPRASP3P1, GPRC5B,
GPRIN1, GPRIN3, GPS2P2, GRAMD1B, GRAMD1C, GRAMD2A, GRAMD2B, GREB1L, GRIA1, GRIA2, GRIA3, GRIA4, GRID1, GRID2, GRID2IP, GRIK1, GRIK2, GRIK3, GRIK4, GRIK5, GRIN2A, GRIN2B, GRIN2C, GRIP1, GRM1,
GRM3, GRM4, GRM5, GRM7, GRM8, GSG1L, GSTM5, GUCA1A, GUCY1A1, GUCY1A2, GUCY1B1, GVINP2, GXYLT1P3, GXYLT1P4, GXYLT1P5, GXYLT1P6, H1-9P, H2AC20, H2AC21, H2BC4, H4C12, H4C4, H4C5, HABP4, HADHAP1,
HAPLN2, HCN1, HCN2, HDAC1P2, HECW1, HECW2, HEPH, HEPN1, HEY1, HFM1, HHATL, HHIP, HHIPL1, HIGD1AP8, HIGD1B, HIPK4, HIVEP2, HLF, HMGB1P41, HMGB3P7, HMGB3P9, HMGB4, HMGCLL1, HMGN2P5, HNRNPA1P72,
HNRNPDLP4, HNRNPRP1, HOMER1, HOXC12, HPCA, HPCAL4, HPR, HPSE2, HRH3, HRNR, HS3ST4, HS3ST5, HS6ST2, HS6ST3, HSD17B6, HSD3BP4, HSD3BP5, HSPA12A, HSPA8P19, HSPA8P4, HSPA8P7, HSPB8, HSPD1P11, HSPE1P11, HTR1B,
HTR1DP1, HTR1E, HTR2A, HTR2C, HTR4, HTR5A, HTR6, HTRA1, HYDIN, HYDIN2, ICAM5, IFNA13, IFNK, IGFBPL1, IGFL3, IGIP, IGSF11, IGSF5, IGSF9B, IL13RA2, IL17D, IL17RB, IL1RAPL1, IL1RAPL2, IL20RA,
IL33, IL34, IMMP1LP2, IMPDH1P11, IMPG1, INA, INHCAP, INPP5A, INSM2, INSYN2A, INSYN2B, INTS4P1, INTS4P2, IP6K3, IPCEF1, IPO7P2, IPO8P1, IQCJ, IQCJ-SCHIP1, IQSEC2, IQSEC3, IQUB, IRAG1, ISM2, ITGB8,
ITIH2, ITPKA, ITPR1, JAKMIP1, JAKMIP3, JCAD, JPH1, JPH3, JPH4, KALRN, KARS1P1, KBTBD11, KCNA1, KCNA2, KCNA4, KCNA5, KCNAB1, KCNB1, KCNB2, KCNC1, KCND2, KCND3, KCNF1, KCNG3, KCNH1,
KCNH3, KCNH4, KCNH7, KCNH8, KCNIP1, KCNIP2, KCNIP3, KCNIP4, KCNJ1, KCNJ10, KCNJ4, KCNJ9, KCNK1, KCNK12, KCNK2, KCNK4, KCNMA1, KCNMB4, KCNN2, KCNN3, KCNQ2, KCNQ3, KCNQ5, KCNS2, KCNT1,
KCNT2, KCNV2, KCTD16, KCTD17, KCTD4, KCTD8, KCTD9P1, KCTD9P4, KHDRBS2, KIAA0319, KIAA0408, KIAA1328, KIAA1549L, KIAA1755, KIF17, KIF1A, KIF1B, KIF3C, KIF5A, KIF5C, KIFC2, KIRREL3, KL, KLF15, KLHL1,
KLHL11, KLHL13, KLHL2, KLHL2P1, KLHL3, KLHL32, KLHL4, KLK6, KNCN, KNDC1, KNOP1P4, KRT18P31, KRT18P6, KRT222, KRT8P1, KRT8P13, KRT8P15, KRT8P26, KRT8P31, KRT8P4, KRT8P42, KRT8P43, KRT8P44, KRT8P48, KRTAP5-2,
KSR2, L1CAM, LAMA2, LAMP5, LARP4P, LARP6, LCA5, LCNL1, LDB2, LDHAL6EP, LDHAL6FP, LDLRAD4, LETM1P2, LGI1, LGI3, LGI4, LGR5, LHFPL1, LHFPL3, LHFPL7, LHX2, LHX6, LHX8, LIFR, LINGO1,
LINGO2, LINGO3, LIX1, LMBRD2, LMO3, LMTK1, LMTK3, LNP1, LNX1, LONRF2, LOXHD1, LPAR1, LPL, LRATD1, LRCH2, LRFN5, LRGUK, LRIT2, LRP1B, LRP2, LRP4, LRRC10B, LRRC37A6P, LRRC3B, LRRC4B,
LRRC4C, LRRC53, LRRC55, LRRC7, LRRC73, LRRC9, LRRK2, LRRN1, LRRTM1, LRRTM2, LRRTM3, LRRTM4, LRTM2, LSAMP, LTV1P1, LUZP2, LY6H, LYNX1, LYPD1, LYPD6, LYPD8, LYVE1, LZTS1, MAB21L1, MACROD2,
MAGEC2, MAGEC3, MAGEE2, MAGI2, MAL2, MAN1A2P1, MAOB, MAP1A, MAP2, MAP2K4P1, MAP3K19, MAP3K5, MAP6, MAP6D1, MAP7, MAP7D2, MAP9, MAPK10, MAPK4, MAPK6P3, MAPK8IP1, MAPK8IP2, MAPRE3, MAPT, MARCHF10,
MARCHF4, MARK1, MBL3P, MBP, MC4R, MCF2, MCF2L2, MCTP1, MDGA2, ME1, ME3, MED12L, MEGF10, MEGF11, MEIOSIN, MEIS2, MERTK, MESTP1, METTL21AP1, METTL24, MFAP1P1, MFAP3L, MGAT3, MGAT5B, MICU3,
MID2, MIPEPP1, MIPOL1, MKRN5P, MLC1, MMD2, MMP16, MN1, MOB3B, MOBP, MOG, MORF4L1P5, MPP2, MPPED1, MPPED2, MRAP2, MRAS, MRO, MRTFB, MSANTD3-TMEFF1, MSH4, MT1M, MT3, MTCL3, MTCO1P1,
MTCO1P28, MTCO1P46, MTCO1P55, MTCO2P15, MTCYBP32, MTHFD1P1, MTMR7, MTND1P3, MTND1P36, MTND2P2, MTND2P23, MTND2P26, MTND4P16, MTND4P32, MTND5P16, MTND5P26, MTNR1B, MTRNR2L1, MTRNR2L13, MTRNR2L5, MTRNR2L6, MTRNR2L7, MTRNR2L8, MTSS2, MTURN,
MTUS1, MTUS2, MUC15, MUC6, MUPP, MUSK, MYADML2, MYBPC1, MYH15, MYH7, MYO3A, MYO5A, MYOT, MYRF, MYRIP, MYT1, MYT1L, NAALAD2, NACAD, NALCN, NANOGP2, NANOGP5, NANOGP8, NAP1L2, NAP1L3,
NAP1L5, NAPB, NAT8, NBEA, NBPF4, NBPF5P, NBPF6, NCAM1, NCAM2, NCAN, NCDN, NCEH1, NCKAP5, NCR3LG1, NCS1, NDP, NDRG2, NDRG4, NDST3, NDUFAF4P4, NDUFB11P1, NDUFB4P10, NDUFB4P2, NDUFB4P6, NEB,
NEBL, NECAB1, NECAB2, NEFH, NEFL, NEFM, NEK10, NEK11, NEK4P2, NELL1, NETO1, NEURL1, NEXMIF, NFASC, NGEF, NHS, NIP7P3, NKAIN2, NKAIN3, NKAIN4, NKX6-2, NLGN1, NLGN3, NLGN4X, NLRP14,
NLRP2B, NLRP3P1, NLRP9P1, NMBR, NME5, NME9, NMNAT1P1, NMNAT2, NMUR2, NNAT, NOL4, NOPCHAP1, NOVA2, NPAS3, NPB, NPHP3-ACAD11, NPIPB9, NPM2, NPTX1, NPY, NPY1R, NPY5R, NPY6RP, NR2E1, NR3C2,
NRCAM, NRG2, NRG3, NRGN, NRSN1, NRXN1, NRXN2, NRXN3, NSFP1, NSG2, NTM, NTRK2, NTRK3, NTSR2, NUDT19P3, NUDT19P4, NWD1, NXPH1, NYAP1, NYAP2, OBSCN, OCA2, ODAD2P1, OFD1P17, OGDHL,
OLFM1, OLFM3, OLIG1, OLIG2, OMD, OMG, ONECUT2, OPALIN, OPCML, OPN4, OPRK1, OR10A2, OR10A4, OR10A5, OR11H4, OR13C5, OR13D1, OR13D3P, OR13E1P, OR13J1, OR14I1, OR2AG1, OR2AG2, OR2AK2, OR2B7P,
OR2D2, OR2D3, OR2H2, OR2H5P, OR2L13, OR2L1P, OR2L2, OR2L3, OR2L5, OR2L6P, OR2L8, OR2L9P, OR2X1P, OR3A2, OR52W1, OR5BK1P, OR6A2, OR6E1P, OR6V1, OR7E154P, OR7E157P, OR8T1P, OR9A2, OSBPL9P4, OTOF,
OTOS, OTUD4P1, OTUD7A, OVCH1, P2RY1, P2RY12, PABPC1L2A, PABPC1L2B, PACRG, PACSIN1, PADI2, PAICSP4, PAIP2B, PAK3, PAK5, PAK6, PALM2AKAP2, PAMR1, PAPOLB, PAQR6, PAQR9, PARD3B, PARGP1, PARM1, PATE1,
PATE3, PCDH1, PCDH10, PCDH11X, PCDH15, PCDH17, PCDH19, PCDH20, PCDH7, PCDH8, PCDH9, PCDHA1, PCDHA11, PCDHA13, PCDHA2, PCDHA3, PCDHA6, PCDHA7, PCDHA8, PCDHAC1, PCDHAC2, PCDHB10, PCDHB12, PCDHB14, PCDHB15,
PCDHB17P, PCDHB18P, PCDHB19P, PCDHB3, PCDHB4, PCDHB5, PCDHB6, PCDHB7, PCDHB8, PCDHGA11, PCDHGA12, PCDHGA2, PCDHGA3, PCDHGA4, PCDHGA7, PCDHGA9, PCDHGB1, PCDHGB2, PCDHGB3, PCDHGB5, PCDHGB7, PCDHGB9P, PCDHGC4, PCDHGC5, PCLO,
PCP4, PCP4L1, PCSK1, PCSK1N, PCSK2, PCYT1B, PDC, PDE10A, PDE1B, PDE1C, PDE2A, PDE7B, PDE8B, PDHA1P1, PDIA2, PDK4, PDSS1P1, PDYN, PDZD2, PDZD4, PDZD9, PDZRN4, PEG10, PEG3, PENK,
PEX5L, PFN1P2, PGAM1P7, PGAM1P9, PGBD5, PHACTR1, PHACTR3, PHB1P13, PHF24, PHKA1, PHYHIP, PHYHIPL, PI15, PIANP, PIGCP1, PIN1P1, PIRT, PITPNM3, PKD1L1, PKDREJ, PKIA, PKMP3, PLCB1, PLCG2, PLCH1,
PLCL1, PLEKHA6, PLEKHB1, PLEKHH1, PLK2, PLLP, PLP1, PLPP4, PLPPR1, PLPPR4, PLPPR5, PLSCR4, PLXNA2, PLXNA4, PLXNB3, PMP2, PNCK, PNLDC1, PNMA2, PNMA3, PNMA5, PNMA8A, PNMA8B, PNMT, PNPT1P1,
POGLUT2P1, POLR3DP1, POU3F2, POU3F3, POU3F4, PPARGC1A, PPFIA2, PPFIA3, PPFIA4, PPM1E, PPP1R14A, PPP1R16B, PPP1R1A, PPP1R1B, PPP1R3C, PPP1R8P1, PPP1R9A, PPP2R2B, PPP2R2C, PPP3CA, PPP3R1, PPP4R4, PRB1, PRB2, PRDX2P3,
PRDX3P4, PRELID1P3, PRELID1P4, PREPL, PREX2, PRICKLE2, PRIMA1, PRKAA2, PRKAR1AP1, PRKCB, PRKCG, PRKCZ, PRKG1, PRLR, PRMT8, PROX1, PROX2, PRR18, PRRG1, PRRT1, PRRX1, PRSS35, PRSS37, PRSS51, PRUNE2,
PSAPL1, PSD, PSD2, PSD3, PSG3, PSG6, PSG7, PSG8, PSG9, PTCH2, PTGDS, PTN, PTPDC1, PTPN20, PTPN20CP, PTPN2P2, PTPN5, PTPRB, PTPRD, PTPRN, PTPRN2, PTPRO, PTPRQ, PTPRR, PTPRT,
PTPRZ1, PTTG3P, PURA, PURG, PZP, QRSL1P3, R3HDM2P1, RAB39B, RAB3A, RAB3C, RAB40A, RAB40AL, RAB6B, RAB6C, RAB6C-AS1, RAB9B, RALGAPA1P1, RALYL, RAMP1, RANBP3L, RANP4, RAP1GAP, RAPGEF3, RAPGEF4, RAPGEF5,
RAPGEFL1, RARB, RASD2, RASGEF1A, RASGRF1, RASGRF2, RASL10B, RASL12, RBFOX1, RBM17P2, RBM17P3, RBM17P4, RBM22P4, RBM24, RBM43P1, RBMXL3, RBPMS2P1, RCAN2, RCC2P4, REEP1, RELN, REPS2, RERG, RESP18, RFPL1,
RFPL2, RFPL4AP6, RFTN2, RFX4, RGL1, RGN, RGPD8, RGS14, RGS20, RGS22, RGS4, RGS5, RGS6, RGS7, RGS7BP, RGS8, RHBDL3, RHOBTB2, RHOT1P1, RHOT1P2, RIC8B, RIIAD1, RIMBP2, RIMBP3, RIMBP3C,
RIMKLA, RIMS1, RIMS2, RIMS3, RIMS4, RIPPLY2, RIT2, RLBP1, RLIMP1, RNASE1, RNF112, RNF138P1, RNF144A, RNF150, RNF175, RNF180, RNGTTP1, ROBO2, ROCK1P1, ROPN1B, RORB, RPAP2, RPH3A, RPL12P20, RPL13AP,
RPL13AP17, RPL17P19, RPL21P54, RPL23AP32, RPL31P20, RPL34P17, RPL5P14, RPL7L1P12, RPL7L1P2, RPL7P14, RPL7P29, RPRML, RPS3AP35, RPS3AP42, RSPH1, RSPO4, RSU1P3, RTL1, RTL5, RTL9, RTN1, RTP5, RTTN, RUNDC3A, RUNDC3B,
RXFP1, RXFP2, RXRG, RYKP1, RYR1, RYR2, RYR3, S100A1, S100B, SACK1A, SACS, SALL3, SAMD12, SAMD14, SAMD15, SBF1P1, SCAMP5, SCAND3, SCAND3P1, SCARA3, SCG2, SCML2P2, SCN1A, SCN2A, SCN2B,
SCN3A, SCN3B, SCN4B, SCN8A, SCRT1, SEC13P1, SEC14L2, SEC14L5, SEMA6D, SEPHS1P1, SEPHS1P6, SEPTIN3, SEPTIN4, SEPTIN5, SEPTIN8, SERP2, SERPINA3, SERPIND1, SERPINI1, SERPINI2, SERTAD4, SERTAD4BP, SESN3, SETP10, SETP11,
SEZ6L, SFR1P1, SGCD, SGCZ, SGIP1, SGO1P1, SGSM1, SH2D5, SH3BGR, SH3GL2, SH3GL3, SH3RF2, SH3TC2, SHANK2, SHC3, SHISA4, SHISA6, SHISA7, SHISAL1, SHLD2P2, SHROOM2, SHTN1, SIPA1L1, SKINT1L, SKOR2,
SLAIN1, SLC10A5, SLC12A5, SLC14A1, SLC16A14, SLC16A8, SLC16A9, SLC17A8, SLC1A1, SLC1A2, SLC1A3, SLC22A10, SLC22A15, SLC22A17, SLC22A24, SLC22A6, SLC22A8, SLC24A2, SLC24A3, SLC25A18, SLC25A23, SLC25A24P1, SLC25A27, SLC2A12, SLC2A13,
SLC2A3P2, SLC2A3P4, SLC30A10, SLC32A1, SLC35D3, SLC35F1, SLC35F3, SLC38A11, SLC39A12, SLC4A10, SLC4A3, SLC5A11, SLC5A4, SLC5A7, SLC68A2P, SLC6A1, SLC6A11, SLC6A13, SLC6A15, SLC6A17, SLC7A14, SLC8A1, SLC8A2, SLC8A3, SLC9A2,
SLC9A5, SLC9A7, SLC9C2, SLCO1A2, SLCO1C1, SLIT1, SLITRK1, SLITRK2, SLITRK3, SLITRK6, SMARCE1P1, SMARCE1P5, SMG1P3, SMG1P6, SMIM10L2A, SMIM10L2B, SMIM17, SMIM45, SMLR1, SMOC2, SNAI1P1, SNAP25, SNAP91, SNCB, SNCG,
SNPH, SNRPGP3, SNTA1, SNTG1, SNX18P13, SNX18P1Y, SNX18P2, SNX18P25, SNX18P26, SNX18P3, SNX18P4, SNX18P5, SNX18P8, SNX18P9, SNX32, SOBP, SORBS1, SORBS2, SORCS1, SORCS2, SORCS3, SOWAHA, SOX10, SOX2, SOX21,
SOX5, SOX8, SP8, SP9, SPAG17, SPARCL1, SPATA31F1, SPEF1, SPHKAP, SPIN3, SPINK7, SPMIP6, SPOCK1, SPOCK2, SPOCK3, SPON1, SPP1, SPRY3, SPTB, SPTBN2, SPTBN4, SPX, SRCIN1, SRGAP2D, SRMP2,
SRP72P2, SRRM3, SRRM4, SSPN, SST, ST18, ST6GALNAC3, ST6GALNAC5, ST8SIA3, STARD13, STH, STK32A, STMN2, STMN4, STON2, STOX1, STOX2, STPG2, STRCP1, STRIP2, STRN, STUM, STX1B, STXBP5L, STXBP6,
STYK1, SUCLA2P3, SUCLG2P4, SULT4A1, SUSD4, SV2A, SV2B, SV2C, SVOP, SYBU, SYCE1, SYCP2, SYCP2L, SYN1, SYN2, SYN3, SYNDIG1, SYNDIG1L, SYNE1, SYNGR3, SYNJ1, SYNM, SYNPO, SYNPR, SYP,
SYT1, SYT10, SYT11, SYT14P1, SYT16, SYT2, SYT3, SYT4, SYT6, SYT7, SYT9, SYTL5, TAC1, TACR1, TAFA5, TAGLN3, TANC2, TAS2R1, TAS2R13, TAS2R15P, TAS2R19, TAS2R3, TAS2R30, TAS2R31, TAS2R39,
TAS2R40, TAS2R50, TAS2R63P, TAS2R64P, TAS2R8, TAS2R9, TBC1D26, TBC1D30, TBCAP2, TCAF1P1, TCEA1P3, TCEAL2, TCEAL5, TCEAL6, TCEAL7, TCP10L, TDRD5, TDRD6, TDRP, TECTA, TEF, TEK, TEKT1, TENM1, TENM2,
TENM3, TENM4, TEX101, TEX13B, TEX15, TEX26, TF, TFAMP1, TGFA, TGFB2, TGFB3, TGIF1P1, THAP12P2, THAP12P5, THAP12P8, THBS4, THRA, THRB, THSD7A, THY1, TIGD4, TJP1, TLCD4, TLK2P1, TLL1,
TLN2, TLR4, TM4SF18, TMBIM7P, TMCC2, TMEFF1, TMEFF2, TMEM100, TMEM121B, TMEM130, TMEM132B, TMEM132C, TMEM132D, TMEM144, TMEM151A, TMEM151B, TMEM178A, TMEM178B, TMEM179, TMEM183AP1, TMEM196, TMEM229A, TMEM232, TMEM235, TMEM240,
TMEM35A, TMEM45A, TMEM47, TMEM59L, TMEM63C, TMEM74, TMEM74B, TMIGD3, TMOD2, TMPRSS11A, TMPRSS11D, TMPRSS11GP, TMPRSS5, TMTC1, TMTC2, TNIK, TNR, TOPAZ1, TP53TG5, TPD52L1, TPPP, TPPP3, TPST2P1, TPTE2P1, TPTE2P5,
TRAM1L1, TRIL, TRIM17, TRIM2, TRIM51FP, TRIM53BP, TRIM60P17, TRIM9, TRPC1, TRPC3, TRPC4, TRPC5, TRPC7, TRPM2, TRPM3, TRPS1, TRPV6, TSGA10, TSHR, TSNAXIP1, TSPAN7, TSPOAP1, TSPYL6, TTBK1, TTC23L,
TTC3P1, TTLL11, TTLL7, TTYH2, TUB, TUBA8, TUBB4A, TUNAR, TVP23CP2, TWF1P1, UBXN10, UGT8, UHRF2P1, UNC13A, UNC13B, UNC13C, UNC5A, UNC5C, UNC5D, UNC79, UNC80, UPP2, USH2A, USP17L1, USP17L11,
USP17L15, USP17L2, USP17L4, USP17L6P, USP17L7, USP32P3, VAT1L, VAX1, VDAC1P3, VDAC2P1, VN1R20P, VN1R48P, VN1R51P, VSTM2A, VSTM2B, VWA3A, VWA5B2, VWC2, VWC2L, VWF, VWFP1, WASF1, WASF3, WDFY3, WDR17,
WDR47, WDR49, WIF1, WNK2, WNT1, WNT10B, WNT6, WNT8A, WSCD2, XK, XKR6, YBX1P8, YES1P1, YJEFN3, YPEL1, YPEL4, ZBBX, ZBTB20, ZBTB45P1, ZBTB47, ZCCHC12, ZDBF2, ZDHHC11, ZDHHC11B, ZDHHC22,
ZDHHC23, ZEB2P1, ZFHX3, ZFHX4, ZFP69B, ZFYVE9, ZIC1, ZIC4, ZIC5, ZIM2, ZKSCAN8P1, ZMAT4, ZNF112, ZNF138, ZNF17, ZNF204P, ZNF214, ZNF25, ZNF287, ZNF322P1, ZNF33BP1, ZNF33CP, ZNF354B, ZNF365, ZNF385B,
ZNF418, ZNF454, ZNF460, ZNF483, ZNF484, ZNF488, ZNF491, ZNF510, ZNF534, ZNF536, ZNF540, ZNF559-ZNF177, ZNF602P, ZNF648, ZNF652P1, ZNF658B, ZNF663P, ZNF676, ZNF704, ZNF727, ZNF728, ZNF732, ZNF750, ZNF75BP, ZNF782,
ZNF804A, ZNF804B, ZNF831, ZNF840P, ZNF847P, ZNF883, ZNF890P, ZNF91, ZNF965P, ZPR1P1, ZSCAN1, ZSCAN23, ZSWIM5
